# PMC7361144 F3

Organism: Homo sapiens
Source: Enrichr library PFOCR Pathways 2023
Set type: genes read from a pathway figure of a published paper
Resource: https://pfocr.wikipathways.org/

Genes (10):
- IRF3 (interferon regulatory factor 3)
- IRF9 (interferon regulatory factor 9)
- JAK1 (Janus kinase 1)
- MAVS (mitochondrial antiviral signaling protein)
- STAT1 (signal transducer and activator of transcription 1)
- STAT2 (signal transducer and activator of transcription 2)
- TBK1 (TANK binding kinase 1)
- TRAF3 (TNF receptor associated factor 3)
- TRAF6 (TNF receptor associated factor 6)
- TYK2 (tyrosine kinase 2)

Study: PMC7361144
